negative regulation of meiotic nuclear division
Homo sapiens, Harmonizome dataset GO Biological Process Annotations

Link: http://amigo.geneontology.org/amigo/term/GO:0045835
Set type: biological process
Association: gene-biological process associations from curated gene annotations
Measurement: association by literature curation

Genes (11):
- PRKAR1A (protein kinase cAMP-dependent type I regulatory subunit alpha)
- MSH2 (mutS homolog 2)
- RAD1 (RAD1 checkpoint DNA exonuclease)
- HORMAD1 (HORMA domain containing 1)
- DMRT1 (doublesex and mab-3 related transcription factor 1)
- LIF (LIF interleukin 6 family cytokine)
- RPS6KA2 (ribosomal protein S6 kinase A2)
- FBXO5 (F-box protein 5)
- OSM (oncostatin M)
- NANOS2 (nanos C2HC-type zinc finger 2)
- FBXO43 (F-box protein 43)
